GO term: spongiotrophoblast layer development
Species: Homo sapiens
Database: Gene Ontology annotations
Description: The process in which the spongiotrophoblast layer of the placenta progresses from its formation to its mature state.
Identifier: GO:0060712
Parent terms: is a tissue development; is a animal gross anatomical part developmental process; part of embryonic placenta development
Child terms with annotated genes: spongiotrophoblast layer developmental growth (1)
Aspect: biological process
Evidence codes: IEP expression pattern

Genes annotated directly (1):
- ASCL2 (achaete-scute family bHLH transcription factor 2): involved in, IEP PMID:12917334

Further genes annotated to more specific terms (1):
- IGF2 (insulin like growth factor 2)
